Organism: Homo sapiens
Source: ChEA3 tissue library, skin
Content: genes co-expressed with the factor in samples of this tissue

Co-expressed genes (300):
TRIM63, SLC6A17, LGI3, OR7C1, KCNAB2, TYRP1, P2RX7, RAB27A, KIT, SLC5A10, PLXNC1, DIPK1C, GMPR, CABLES1, GPR143, MLANA, HSF4, CLCN7, CAPN3, SERPINF1, CFAP61, TPCN2, PLP1, MLPH, OCA2,
MBP, SLC18B1, CDK2, FAM53B, CYP27A1, TTYH2, TUBB4A, GPNMB, SLC1A4, NSG1, MFSD12, SGK1, MICAL1, SOX10, HMG20B, PMEL, ABR, TYR, KCNJ13, TNFRSF14, STXBP1, ASAH1, TRIB2, LGALS3BP, IRF4,
CTSF, IL17D, SCARB1, GPAT4, RP11-106M3.2, CBX3P7, SORT1, CCDC154, RP11-240G22.1, TMEM215, TYRL, PTPRM, GJA3, GPR137B, TBC1D16, MIMS2, ABCB5, EPHX1, LZTS1, FARP2, OR7A5, A2M, DNAJA4, CA14, PRUNE2,
ITPKB, MCF2L, TMCC2, TRAK2, TMEM140, ATP1A1, SFTPC, PLA2G6, CRACD, TPBGL, CRYL1, MMP17, LGALS3, ATP10A, QPCT, ACCSL, MITF, SLC6A8, FCRLA, TDRD3, SLC23A2, MYO10, DNASE2B, ACP5, PSAP,
MYO5A, ST3GAL4, ATP6V0A1, RRAGD, PAQR8, MSC, C10orf90, TPP1, NRBP2, CYSLTR2, HPS4, TDRD7, STX7, CYGB, CCN3, LRRC39, SLC7A8, CYB561A3, CELF2, FBXO32, SOX13, ASPA, RAMP1, LHX2, KIF12,
C19orf12, BAHCC1, MPPED1, SIRPA, CYP2U1, HERC5, RHOQ, DIP2C, QPRT, OSTM1, PROS1, DAAM2, ABCD1, AMDHD2, GNG7, MYO1D, HLA-A, SNCA, DSTYK, WDR81, SLITRK2, TFAP2A, TBC1D7, PIR, TIMP2,
ST8SIA6, MLEC, TAMALIN, TTYH3, WDFY1, GREB1, VAT1, TSPAN10, MRPL44, RENBP, INHBB, PAX3, TRPM1, OVOS2P, SLC45A2, DLL3, HACL2, P2RY12, FNIP2, RNF144A, IGSF11, BCL2A1, NAV2, ALAD, PHACTR1,
CTNNB1, RAB7A, PARP10, FXYD6, MXI1, TMEM117, PTCH1, PLEKHH1, CDK5R1, RP11-599J14.2, MYO9B, SLC24A5, IFIH1, LLPAC-136A2.1, GOLGA7B, BACE2, BMF, KCNIP3, NRTN, TRPV2, CREB5, BACH2, PTTG1IP, MAP3K11, ACVR1C,
IFI44L, TEKTIP1, GIPC3, ATP6V1B2, PCNT, SLC71A2, HRK, ZNF106, FMN1, TMEM268, KRTAP21-1, SEPTIN4, DPP7, KCNS3, SLC16A6, SFRP5, PPP1R37, ST6GALNAC3, UAP1L1, SORBS1, GLI2, PRDM7, ZMIZ1, RTN4RL1, BCAN,
RASSF3, GAB2, TACC1, SEMA4C, SEMA6D, KIAA0930, CA8, SOSTDC1, CDH22, XCL1, RANBP10, FAM222A, BEST1, HDAC4, PDXDC1, CHSY3, SYNGR1, SLC37A1, OR7A10, USP48, NEDD4L, FOXD3, KAT2B, NAGLU, PNMA6B,
ADGRG1, IFI6, MGAT5B, NHLRC4, DVL3, WHRN, IGSF3, CLASP1, PEPD, GRM1, PNMA6A, GYG2, DYNC1LI2, MAL, LYST, SETBP1, CTSD, GALNTL6, CERS1, ARHGEF11, GLMP, CDKN1B, ADGRB1, TMEM94, SV2B,
MTMR9LP, NCAM2, FOXO6, MAX, THEMIS2, IGFBP7, SCPEP1, LGR5, RAP1GAP, DBNDD1, RAB32, FTLP12, CITED1, NCAM1, ALX1, SLC12A7, ATP6AP1, ACSS1, COL27A1, RUNX3, PPM1H, ZNF704, STAT5A, LMO2, HRH2

Transcription factor: BHLHE41 (basic helix-loop-helix family member e41)
